Organism: Homo sapiens
Source: miEAA, NPInter mature

microRNAs (39):
- hsa-miR-4644
- hsa-miR-3129-5p
- hsa-miR-199a-5p
- hsa-miR-185-3p
- hsa-miR-4316
- hsa-miR-485-3p
- hsa-miR-608
- hsa-miR-541-3p
- hsa-miR-20a-3p
- hsa-miR-3138
- hsa-miR-1914-3p
- hsa-miR-3179
- hsa-miR-513b-5p
- hsa-miR-1208
- hsa-miR-3123
- hsa-miR-1271-5p
- hsa-miR-380-3p
- hsa-miR-1197
- hsa-miR-1268a
- hsa-miR-4325
- hsa-miR-223-3p
- hsa-miR-133b
- hsa-miR-199b-5p
- hsa-miR-1184
- hsa-miR-5688
- hsa-miR-875-3p
- hsa-miR-3160-3p
- hsa-miR-2054
- hsa-miR-323b-3p
- hsa-miR-4254
- hsa-miR-296-3p
- hsa-miR-650
- hsa-miR-495-3p
- hsa-miR-877-3p
- hsa-miR-144-3p
- hsa-miR-363-3p
- hsa-miR-96-3p
- hsa-miR-324-3p
- hsa-miR-639

microRNA set: ZMIZ2
